# regulation of membrane potential

Organism: Saccharomyces cerevisiae S288C
Source: Gene Ontology annotations
Aspect: biological process
Evidence codes: IBA biological aspect of ancestor; IEA electronic annotation; IMP mutant phenotype

Any process that modulates the establishment or extent of a membrane potential, the electric potential existing across any membrane arising from charges in the membrane itself and from the charges present in the media on either side of the membrane.

Genes annotated directly (3):
- NHA1 (Nha1p): involved in, IEA
- PMP3 (Pmp3p): involved in, IMP PMID:10835350; IBA
- TRK2 (Trk2p): involved in, IMP PMID:21424545

Further genes annotated to more specific terms (1):
- MEF2 (mitochondrial elongation factor MEF2)

Identifier: GO:0042391
Parent terms: is a regulation of biological quality
Child terms with annotated genes: regulation of mitochondrial membrane potential (1)
